Organism: Homo sapiens
Source: DisGeNET, all sources
Class: Disease or Syndrome

Score below 0.1, mostly text-mined (23):
ACE, NR3C2, REN, ADIPOQ, TSPO, CAMK2D, CTSB, GPR18, GPER1, LGALS3, MMP9, NOS1, NOS2, NOS3, NT5E, TNFRSF11B, RPS19, SLC6A4, TCP1, TAM, POSTN, EFEMP2, COL18A1

Disease: Cardiovascular Pathology
UMLS: C0741949
